organelle
Homo sapiens, Gene Ontology annotations

Organized structure of distinctive morphology and function. Includes the nucleus, mitochondria, plastids, vacuoles, vesicles, ribosomes and the cytoskeleton, and prokaryotic structures such as anammoxosomes and pirellulosomes. Excludes the plasma membrane.

Identifier: GO:0043226
Parent terms: is a cellular anatomical structure
Child terms with annotated genes: organellar ribosome (85); membrane-bounded organelle (13764); membraneless organelle (5865); intracellular organelle (13669); extracellular organelle (2280); organelle lumen (5640); organelle membrane contact site (75); kinocilium (11); postsynaptic specialization (397)
Aspect: cellular component
Further genes annotated only to more specific terms: 14598
Evidence codes: IEA electronic annotation

Genes annotated directly (1):
- MARCKS (myristoylated alanine rich protein kinase C substrate): is active in, IEA

Genes annotated directly: located in, IEA (32):
ADAM10 BSN CACNG2 CACNG3 CAPSL CYLD DAPK1 DBNL DGCR8 DLG4 DRC8 ERBB4 FBXO45 GRIN2C GRIN3A HSPA4 NGFR NLRP6 PCLO PITPNC1 PKP4 PTEN RBMX RBMXL1 RBMXL2
RPS6KC1 SCN8A SNX13 SPTBN5 SYNPO SYNPO2L UBE3B
